Transcription factor: ZNF225 (zinc finger protein 225)
Species: Homo sapiens
Database: ChEA3 tissue library, retina
Content: genes co-expressed with the factor in samples of this tissue

Co-expressed genes (300):
ZNF347, ZNF200, ZNF765, ZNF426, ZDHHC15, ZNF19, TCEANC2, TPM3P9, WFDC12, ZNF774, MTCO3P39, RP11-52B19.10, PRDM7, C8orf34, ZNF430, FMO5, MZB1, MTND5P35, LALBA, PDE1B, ZNF493, TPRXL, ZNF101, RBMY2FP, ZNF546,
MTCO1P11, CSN2, KIR2DL3, MTND1P20, SSX3, TRPM6, SLC27A5, ADGRF2P, DEFB116, MTND5P27, FAM181B, RP11-342M3.2, MTND5P9, ZNF788P, TMCO5B, CHIAP2, MTND4P8, RP11-846F4.6, ZNF383, AKNAD1, RP11-638I8.1, ATP5PDP1, MOBP, ZNF814, RP11-271K11.5,
HEMK2, BMS1P8, MTATP6P17, MTND2P12, PATE2, MTND4P22, MTND5P24, ZNF114, UMOD, OR4D9, WDR95P, BP-2171C21.2, EFCAB12, OR10J9P, ZNF26, OR9I3P, PGLYRP4, HTRA4, RP11-1003J3.1, ZNF519P3, ZNF480, PLA2G2D, RP11-167N24.3, CLEC9A, TMCO5A,
TMEM45A, MTND1P15, KATNAL2, CYP2B7P, AC008072.1, MTND5P3, ADGRF5P1, IGHV3-16, PGBD4, GSDMB, RSPRY1, DIPK2B, CA5A, MAGEA10, MTCO2P31, AC007875.2, TTC34, TNIP3, RPL7L1P10, FCRL3, RP11-814E24.1, DNAH8, GFI1B, RBMY2BP, SULT1C5P,
RP11-1217F2.20, EIF4BP4, TAMM41, SPATA31D4, SCN10A, MORN3, RPS20P1, CTC-459F4.7, ZNF780A, RP11-749H20.3, GSTA12P, GOLGA2P5, ZNF224, CFAP107, ABCA9, OR5AR1, RP11-249L12.1, SSX2, ANGPT4, MUC17, ZNF442, GOLGA8R, OR2T27, MOSPD2, HINFP,
OR4N2, BLOC1S6, DYTN, RPS4XP5, HTN3, TTC6, ZNF562, RP11-47I22.4, MTCO1P51, SPTA1, CR1L, ZKSCAN3, ZNF333, CYP4A11, SPATA2P1, FUT1, MTCYBP16, SPATA31D5P, CYB5R5, LRRC37A9P, C15orf40, LINC00680, GABPB2, SERTAD4BP, CRYBB2P1,
ADGRF1, HNRNPCP9, SLC18A1, SULT2A1, TBC1D8B, OR2A9P, MCOLN2, PXMP4, ANXA13, OR52Z1, PRAMEF1, BMS1P17, NANOG, AR, SKINT1L, OR4A18P, EPPIN, MTCO3P4, MIPOL1, C9orf152, CDH26, C12orf60, SPN, ARHGAP15, USP17L16P,
IYD, MTND5P16, NPSR1, NOX5, KCNV1, OR11G1P, KIAA2012, CYP4F8, RP11-1037D22.1, RDH16, NPAP1P6, ACADSB, FAM197Y7, FRG2FP, OR2T3, HTN1, KRTAP26-1, XCR1, AC009237.4, OPRM1, MTND6P14, NEDD4, RP11-287F9.1, RP11-12D24.6, CEACAM8,
SPATA31D2P, RAC1P8, POM121L2, CD1E, TAAR4P, KEL, CYP4F11, OR2Z1, MTND5P13, MTCO3P10, AFM, BCORP1, COL28A1, AC010091.1, SFTPB, AP000949.1, ZNF429, MTND2P4, TRPM8, ZSCAN30, MTCYBP7, CNR2, ADCY10, CCDC30, HLA-DQB2,
AP005901.1, SLC7A7, OR4C45, CTD-2542C24.2, OR51G1, AKR1B15, RP11-1281K21.10, PACRGL, HRG, SEL1L2, TLR10, HYKK, PTGES3L, PRND, MAB21L4, BORCS8, PATE4, OR7E99P, BSNDP4, C2orf92, TESPA1, IGHVII-51-2, LMNTD1, GP2, RAD51D,
INO80C, FOXD4L5, GADL1, RNASE13, GK5, AL138479.3, BPY2, BPY2B, BPY2C, FAM197Y4, USP41P, RP11-9J18.1, RCSD1, SPATA6L, RP11-153I24.5, CTD-2311M21.2, CHP2, CECR7, AC099799.1, ZNF506, RP11-646I6.3, AL356289.1, DNAH6, SRARP, RBMY1B,
GSTA5, TRGV8, EPS15P1, TMC3, RP11-128B16.5, MTND4LP12, OR6Y1, H2ACP1, RBMY2OP, RP11-321E2.12, WHAMMP3, CCNYL3, MTCO1P44, THAP12P9, TAT, CYP2E1, KPNA5, NOS2P3, ERVFRD-3, OR56B1, RP11-386I23.1, OFD1P12Y, USHBP1, CRACR2A, FCRL2
